Organism: Mus musculus
Source: RegNetwork

Targets (21):
- Aebp2 (AE binding protein 2)
- Bap1 (Brca1 associated protein 1)
- Bmi1 (Bmi1 proto-oncogene, polycomb ring finger)
- Cbx2 (chromobox 2)
- Cbx4 (chromobox 4)
- Eed (embryonic ectoderm development)
- Ezh2 (enhancer of zeste 2 polycomb repressive complex 2 subunit)
- Hdac2 (histone deacetylase 2)
- Jarid2 (jumonji and AT-rich interaction domain containing 2)
- Mtf2 (metal response element binding transcription factor 2)
- Pcgf1 (polycomb group ring finger 1)
- Pcgf6 (polycomb group ring finger 6)
- Phc1 (polyhomeotic 1)
- Phc2 (polyhomeotic 2)
- Rbbp4 (retinoblastoma binding protein 4, chromatin remodeling factor)
- Rbbp7 (retinoblastoma binding protein 7, chromatin remodeling factor)
- Ring1 (ring finger protein 1)
- Rnf2 (ring finger protein 2)
- Stk38 (serine/threonine kinase 38)
- Suz12 (SUZ12 polycomb repressive complex 2 subunit)
- Yy1 (YY1 transcription factor)

Regulator: Ezh1 (enhancer of zeste 1 polycomb repressive complex 2 subunit)
